# Cicatrix, Hypertrophic

Organism: Homo sapiens
Source: Harmonizome dataset DisGeNET Gene-Disease Associations
Set type: disease
Association: gene-disease associations curated from genetic association studies
Measurement: genetic association by data aggregation from genome-wide association and other genetic association studies

Genes (156):
ABCC1, ACTB, ADRB2, ADRB3, AGT, AGTR1, AGTR2, AKT1, ANXA5, ARG1, ATM, BCL2, BECN1, BMP7, BRD4, CALCA, CASP3, CCL13, CCN2, CCND1, CD1A, CDKN1A, CDKN3, CKAP4, COL18A1,
COL1A1, COL3A1, COX5A, COX8A, CPOX, CSAD, CX3CL1, CXCL10, CXCL12, CXCL8, CXCR3, CXCR4, CYLD, DCN, DDR1, DIABLO, EDN1, EGF, EIF6, ELN, F2R, F2RL1, FBP1, FGF13, FGF2,
FKBP10, FN1, GDF9, GEMIN2, GHRL, HAS1, HIF1A, HMGB1, HOXB9, IFNA1, IFNA13, IFNG, IGF1, IGFBP3, IL10, IL15, IL17A, IL1B, IL4, IL6, ITGA5, ITGB1, ITGB2, KRT10, KRT14,
LAMA1, LOX, LTBP2, LTBP3, LUM, MAP1LC3A, MARK2, MC1R, MDM4, MMP1, MMP12, MMP13, MMP19, MMP2, MMP9, MMRN1, MSC, MSH3, MT-CO2, NHERF2, NOS3, NR1I2, NREP, OSM, PCNA,
PIK3CA, PIK3CB, PIK3CD, PIK3CG, PLAU, POMC, POSTN, PPARG, PTEN, PTGS2, PTK2, PTN, PTPN5, RAG2, RPE65, S100A12, S100A8, SCAF11, SERPINE1, SFRP2, SIRT1, SIRT7, SLC12A9, SLC25A32, SLC33A1,
SLC52A1, SLC52A2, SMAD2, SMAD3, SMAD4, SMAD7, SMN1, SMN2, TAT, TGFB1, TGFB1I1, TGFB3, TGFBI, TGFBR1, TGFBR2, THBS4, TIMP1, TIMP2, TNF, TNFAIP6, TP53, TP63, TPM3, TRADD, TRPC3,
UVRAG, VEGFA, VIM, WNT4, ZEB1, ZEB2

Link: https://www.disgenet.org/browser/0/1/0/C0162810
